Organism: Drosophila melanogaster
Source: Gene Ontology annotations
Aspect: biological process
Evidence codes: IBA biological aspect of ancestor

Genes annotated directly (1):
- Calx (Na/Ca-exchange protein): involved in, IBA

GO term: calcium ion export across plasma membrane
The directed movement of calcium ions from inside of a cell, across the plasma membrane and into the extracellular region.
Identifier: GO:1990034
Synonyms: calcium ion efflux from cell; calcium ion export from cell
Parent terms: is a calcium ion transmembrane transport; is a export across plasma membrane
